# membrane lipid biosynthetic process (GO:0046467)

Organism: Caenorhabditis elegans
Source: WormEnrichr library GO Biological Process AutoRIF
Set type: genes linked to the term through PubMed papers that mention both

Genes (30):
ttr-11, cccp-1, chup-1, rme-4, arf-6, daf-16, ssu-1, daf-7, nhr-25, tbc-10, skn-1, ced-3, ncr-1, fzo-1, grl-21, manf-1, fath-1, nhr-1, rab-5, rab-35, gst-4, ced-5, ptr-24, mev-1, ced-2,
ced-1, eat-2, ced-7, flcn-1, sod-3
